Organism: Schizosaccharomyces pombe
Source: PomBase single-locus phenotype annotations

Genes whose perturbation gives this phenotype (1):
- for3 (formin For3): for3delta (deletion, cell growth assay) PMID:11696322

Further genes annotated to more specific terms (12):
- bgs1 (primary septum and spore wall linear 1,3-beta-glucan synthase catalytic subunit Bgs1)
- ero12 (ER protein folding oxidoreductin Ero1b)
- its8 (pig-N family GPI synthesis protein)
- klf1 (DNA-binding transcription factor, zf-fungal binuclear cluster type Klf1)
- orb6 (serine/threonine protein kinase Orb6)
- paa1 (serine/threonine protein phosphatase PP2A scaffold subunit Paa1)
- pab1 (serine/threonine protein phosphatase PP2A regulatory subunit B-55 Pab1)
- rga1 (Rho-type GTPase-activating protein Rga1)
- rga4 (Rho-type GTPase-activating protein Rga4)
- srp54 (RNA-binding signal recognition particle subunit Srp54)
- tea4 (tip elongation aberrant protein Tea4)
- trs120 (TRAPP complex subunit Trs120)

Phenotype: swollen spheroid cell
A cell morphology phenotype in which a cell is shaped in the form of a spheroid, and has a larger volume than normal. In a swollen cell, both length and diameter may be greater than normal, although the cell is only considered elongated if the length:diameter ratio is also greater than normal. In spheroid cells, there is much less difference between the long and short axes of the cell than in wild type. Spheroid cells may shorter than normal, with approximately the same diameter as normal, or they may be enlarged.
Identifier: FYPO:0002941
Synonyms: enlarged volume spheroid cell; spheroid cell with increased cell volume; swollen rounded cell
Parent terms: is a swollen cell; is a spheroid cell
Child terms with annotated genes: swollen spheroid vegetative cell (11); swollen spheroid cell during G0 (1); swollen spheroid cell during G0 to G1 transition (1)
